Encephalitis
Homo sapiens, Harmonizome dataset DISEASES Text-mining Gene-Disease Association Evidence Scores 2025

Encephalitis is a nervous system infectious disease characterized as an acute inflammation of the brain. The usual cause is a viral infection, but bacteria can also cause it. Cases can range from mild to severe. For mild cases, you could have flu-like symptoms. Serious cases can cause severe headache, sudden fever, drowsiness, vomiting, confusion and seizures. (Human Disease Ontology, DOID_9588)

Set type: disease
Association: gene-disease associations from automated text-mining of biomedical literature
Measurement: association by text-mining

Genes (1578):
LGI1, CNTNAP2, MOG, PNMA2, CD4, CD8A, IFNG, AMPH, IL6, DPP10, GAD2, IGLON5, DPYSL5, DPP6, BIN1, TNF, IL1B, TLR3, IFNB1, IL10, ACE2, IFNA1, CXCL10, CCL2, GRIN1,
IL17A, MBP, IL2, IFNAR1, IRF3, UNC93B1, CRP, CCL5, IL4, SOX1, ITIH4, ZIC4, GFAP, CCR5, ALB, AIF1, STAT1, IRF7, IL1A, CXCL8, ERVW-1, IFIH1, TLR7, ITGAM, CCL3,
CSF2, ADAM22, TLR2, PTPRC, FOXP3, NEFL, TLR4, TLR9, KLHL11, GRM5, TGFB1, DNER, CD19, CD68, SH2D3A, MAVS, MYD88, CCR2, IL18, TBK1, FCGR3A, FCGR3B, EIF2AK2, CCL4, APP,
CXCL9, GRIN2B, STAT2, ITGAX, RCVRN, PXDN, PXDNL, CTLA4, IL13, CXCR3, PRF1, CD86, PRSS57, GRM1, CD40, GPT, NECTIN1, TRAF3, TMPRSS2, ICAM1, GZMB, SH2D3C, CD80, GAPDH, ADAM23,
CX3CR1, IL5, ACTB, CD209, FURIN, GRIN2A, CSF3, ISG15, CD274, CXCL13, CD28, RBFOX3, IRF9, SNCA, CXCL1, CD40LG, IFIT1, GYPC, MX1, DHX58, CGAS, IFNA2, CASP1, TPO, IL15,
IL7, BDNF, TLR8, CXCR4, VCAM1, S100B, APOE, NFKB1, EFNB2, IL22, TSPO, CLDN5, OAS1, GRIA1, IL1R1, CASP3, TBX21, KCNA1, STAT3, OCLN, CKB, CKM, CKMT1B, CKMT2, CD69,
CD46, IDO1, ERV3-1, SELL, ERVFRD-1, CNTN2, ACE, RNASEL, TNFRSF14, IFIT2, IRF1, MAP2, ADAM28, CNTNAP1, MAPT, CD163, ACKR1, CCR7, IFNAR2, RAG1, ENO2, TJP1, DBR1, PDCD1, NLRP3,
PRNP, CX3CL1, RSAD2, MMP9, CXCL11, CXCL12, MAG, AKT1, CD27, C4A, TYK2, IFNL1, HLA-DRB1, IFNA4, MUSK, TG, TNFSF13B, IKBKE, TMEM119, IFNA17, F3, AK5, CSF1R, CSF1, JUN,
POMC, C3, KCNA3, TLR1, RANBP2, BST2, MTOR, TNFRSF1A, IL2RA, CD44, IL9, TRAF6, TTN, AVP, FASLG, NRXN3, SELPLG, TREM2, BECN1, NFASC, FCGR2B, ITGAE, EFNB3, JAK1, CCRL2,
IL17F, IFNA5, F2, FCGRT, IFIT3, NGF, DRD2, INS, IFNGR1, SLC1A2, GAD1, SCARB2, IFNA6, CCL11, IFNA8, IFNA7, CCR6, IFI16, IFNA14, CCL7, IFNA21, CD38, IFNA10, IFNA16, IFNA13,
CLEC4M, HLA-A, IDO2, HCRT, GRIA3, IL33, IRAK4, CXCR5, IFITM3, BCL2, NRP1, APEX2, SLAMF1, IL7R, LAMP1, AIM2, MYOM2, PIK3CD, CCL20, FCGR2A, CD276, PIK3CG, HLA-B, ICOS, CNTN1,
OAS2, NCAM1, TK2, B2M, PIK3C2A, GRIA2, IRF8, CTSL, CHI3L1, PIK3CB, KCNA2, CASP8, CCL19, SENP8, SCN1A, PIK3CA, HMGB1, TLR5, PTGS2, DLG4, CD34, PVR, NFKBIA, TARDBP, TXNDC9,
SDC1, ELAVL4, MRC1, AOC3, HLA-DQB1, SOCS1, SAMHD1, TP53, PPP1CA, HAVCR2, IL3, AGT, IFNL2, SLC6A3, ARG1, LTA, GABBR1, IL12RB1, EGF, ICAM3, CCR1, CXCL2, IRAK1, MPO, IKBKG,
ADA, RAG2, SRC, OAS3, SELE, GPT2, MX2, ATG5, GDNF, TRIM5, NOS2, CREB1, CD200, NCDN, TANK, NES, HOMER3, HSPA4, TICAM1, ITGAL, TNFRSF4, REN, CNP, CCL21, CD1D,
CDR2L, CCL22, CCR3, SYP, PVALB, PRTN3, CTSS, IFNLR1, GRID2, FN1, CTSB, MAPK3, P2RY12, CA4, ITGA4, CXCR2, BSG, TLR6, IRF5, TH, H2BC21, IL17RA, CD52, IL6R, PECAM1,
LAG3, CYCS, STAT6, AHR, CP, BACE1, S1PR1, GSR, CA10, SOCS3, RIPK1, TRIM21, PIK3C3, NLRP1, GSDMD, IL23R, VWF, GABBR2, CD55, OCA2, FGF2, IRF4, TRIM25, CCL8, TNFRSF9,
FOS, OLIG2, KCND2, STAT5B, IL34, SELP, MYBPH, PLP1, CD200R1, AGFG1, NOD2, OASL, F11R, EGFR, NECTIN4, HMOX1, AXL, GOLPH3, SLC1A3, DPP4, REL, CHUK, JAK2, ARHGAP26, NECTIN2,
BTK, FCGR1A, PDCD1LG2, SYN1, NEFH, ENO1, PF4, IFITM1, CD5, IL1RN, CD83, C4B, GPHN, IFNE, KLRK1, IKBKB, PSEN1, ZC3HAV1, PNMA1, SOD1, CDR2, DYNLT1, CTRL, NRXN2, MYC,
DNAH8, GATA3, STAT5A, PLAT, ACHE, EARS2, SIGLEC1, IL23A, IL2RG, SPP1, ADAR, STING1, ITGB2, POLG, RORC, TIRAP, HSPA5, PILRA, LGALS3, IFNL3, CLEC7A, MXRA8, USP18, ENTPD1, STAT4,
TNFRSF18, HPRT1, EPRS1, MAOB, TIMP1, CCL17, CR2, TFRC, LTF, SLC2A1, TYRO3, HIF1A, IGF1, ICAM5, EOMES, PI4KB, CYBB, RHOA, ERF, CASP9, RIPK3, GSK3B, FAS, HSP90AA1, KLRG1,
HSP90AB1, NRXN1, CAMP, MBL2, DICER1, SCARB1, IFNGR2, APOBEC3G, ACKR2, CD81, SQSTM1, RAB5A, MAP1B, IFNK, RELA, IRGM, NLRC4, CXCL5, EIF4G1, XRN1, CXADR, MMP3, DOCK8, THBS1, DHFR,
TRAT1, IL12RB2, NELFCD, CALB1, KLHL25, SCN2A, AIRE, LGI2, CALML3, CA6, SNAP25, IL21R, CALM3, CALML5, ATG7, CALML6, CALML4, CISH, JAK3, BCL2L1, HDAC9, ANXA5, BAG1, KNG1, LCK,
CLDN1, PPIA, BCL6, PYCARD, UNC13D, KCTD16, NT5E, HCFC1, MB, SPI1, PFN4, PRDM1, CTTNBP2, CLDN7, CDK5, SEPTIN5, PFN3, HLA-DQA1, GRIN3A, FGF7, SH2D1A, IL10RB, KLRD1, NOTCH2NLA, C3AR1,
HP, GALC, AGER, SYN2, IL10RA, PFN1, MLKL, HTT, CD36, KCNJ10, CTNNB1, CARD9, LTBR, ENPEP, HSPD1, TNFRSF13C, GRIN2D, LOC102723996, TJP2, PPARG, TNFRSF13B, GBP1, BCHE, SIRT1, ASZ1,
C9orf72, TAC1, SYN3, LGALS9, NOTCH2NLC, DNTT, ADAM17, KLRC1, GRIN2C, TBL1X, IL16, RELB, LCN2, CCL25, NCR1, CACNA1A, SYK, PANX1, TYROBP, HLA-C, DDX41, CD1C, G3BP1, MIF, CLEC5A,
ATG12, BAX, LDLRAD3, NTPCR, NRGN, MAOA, GLYR1, PELI1, GTPBP1, PRKCG, PLG, CEACAM5, DCX, UCHL1, PRKN, LRRK2, FGF4, FGF8, MMP2, CD247, CCR9, GP2, FGF17, GRIK1, S100A9,
CXCR6, BCR, C5AR1, GLRA1, EIF2S1, GLB1, ANPEP, CD9, ULK1, CD63, ISG20, IL27RA, TRADD, RBM8A, THY1, UPRT, MRS2, FADD, CD3E, CD47, CH25H, CD74, TNFSF10, DES, KCNA6,
MADCAM1, FGF9, PRKACA, FGF6, FGF20, ITK, CDH5, PRKACG, S1PR5, GBP2, FGF3, GRN, MERTK, NTF3, FGF10, ANXA2, LGALS9B, PINK1, FGF22, FGF16, LGALS9C, IL13RA2, FGF5, DDX60, PRKACB,
THBD, BATF, TNFRSF1B, MAF, IGBP1, TMEM154, ZBP1, MAPK1, FGF18, ITPR1, ITGB1, PUS3, STXBP1, OPTN, ICOSLG, TLR10, LY96, SAP30, ZAP70, ATG16L1, SIRPA, IL4R, IFI6, TNFRSF25, HLA-G,
AMFR, CXCL16, IL2RB, CALR, MAPK8, KLRB1, CNTF, EPHB2, TAB2, LOC102723407, DHX36, PSEN2, TIGIT, HLA-E, HSPA8, ATP4A, DHODH, GJA1, MYH14, TNFRSF10A, CD33, PTEN, RNF125, ATP12A, NR3C1,
GZMA, CDC42, STXBP2, GRIA4, EPO, CCL1, ELANE, NUCLEOLIN, OPRM1, SEZ6L2, GRM2, NFE2L2, CD79A, H3-3B, CRH, CLU, IFI27, CD2, IFIT5, CANX, XPO1, NPPB, GRIK2, GABARAP, SCN8A,
TNFSF4, SLC17A7, IFITM2, EGR1, PARK7, PCDH19, CAV1, H3C12, DUT, ERBB2, GABARAPL1, TREX1, FLT3LG, GABARAPL2, IL26, CD22, S1PR3, ACBD3, CNR1, C1QA, LRP1, EIF2AK3, POLR3C, NTSR1, GRIN3B,
CD160, MORN1, PRL, IFI44L, B3GAT1, ADORA2A, IFI44, CENPV, PSMB8, CCL13, LTB, NLRX1, MEFV, MME, KIT, FUS, H3C13, PF4V1, SPN, ALCAM, ATF6, SERPINE1, ADK, GLUL, BCL11B,
APOH, YWHAQ, PPIG, NOD1, DROSHA, ZNF175, NFKB2, CD59, RPUSD2, CEACAM1, POLR3A, LY75, ATG14, TBP, H3-5, LY75-CD302, H3-4, HSP90B1, HGF, NLRC5, TSG101, IRAK2, SLCO6A1, BTLA, TRPV1,
TCF3, FAAH, SARM1, ICAM2, MUC1, LAMP2, DPYSL2, TNFAIP3, AGTR1, CBS, POTEF, IFIT1B, LGI4, KCNA4, ARG2, MALT1, LUZP4, LIF, PDGFRB, BATF3, CARD11, FGF13, PYDC1, FYN, TAB3,
ADAMTS13, LGI3, BCL2L11, NPY, CHAT, EP300, PRRT2, SP100, CCR8, NTRK1, RAB11A, SLC18A2, DRD1, DDX56, PDE10A, SOX2, CIITA, CDH1, CD6, DDX1, FLOT1, NRCAM, CHIT1, APOD, CD1B,
NGFR, SV2A, AGO2, TREM1, NTRK2, CYP3A4, CD24, FCER1G, PTPN11, ATG3, AGTR2, SST, GPX3, DHFR2, ZC3H12A, LIPI, CCNT1, TNFRSF8, AFP, CALCOCO2, PSMB9, HBEGF, IRF2, ARRB2, KCNQ2,
GPX5, LEP, MAP1A, EIF4E, IL11, CXCR1, TNFSF12, GPX8, ATM, GPX6, GPX2, PDGFRA, SERPINC1, MECP2, TMPRSS4, AP3B2, STX11, GPX7, IFI35, TSHR, PABPC1, IL3RA, TXN, OXT, TTR,
RNASEH2A, ARF1, ADAM10, XBP1, CCK, HPSE, KRT18, MAPK14, P2RX7, EEF1A1, HDAC1, NOS1, ITGA2, CD1A, EIF2AK4, EDN1, AGRN, C1R, FMR1, CD70, ACTA1, TRIM9, HNRNPA1, XIAP, IL17RC,
CTNNA1, TGFA, ACOD1, C1S, CASP6, KLRC2, GLDN, COMT, CD1E, BRAF, INPP5D, NCF1, SLC32A1, A2M, DDX3X, PARP1, PDYN, LGALS8, SHISA5, CD99, CADM1, EEA1, TRIM56, RNASEH2B, ADCY10,
SALL1, MMP8, MYRF, ESR1, CTRB2, GAS6, RNGTT, NLRP12, WAS, IDH1, GPR55, TNFRSF17, STIM1, TSLP, MMP10, CFH, CTRB1, CCL27, NPM1, TOR1A, CXCL6, RTN4R, C21orf91, AZU1, TDO2,
GRM3, CTSD, TRIM23, TNNI3, IL25, OSBP, SRY, HTR1A, FUT4, PML, NEFM, GBP3, DDC, TGFB2, ERN1, VCP, MYO1B, TGM6, MC3R, DNM2, HOMER1, VAV1, ARRB1, MAGT1, CLEC6A,
YWHAG, NR4A1, SPECC1, SHH, FUT2, TSC2, TYRP1, RNASEH2C, LINGO1, GPR17, SERPING1, DBN1, NOTCH1, GNLY, CLEC4C, GUSB, TAB1, NEDD4, CEBPB, MMP12, JDP2, APOA1, TOR1B, KITLG, TBKBP1,
PRKDC, P2RY6, LDLR, ATG4A, OLIG1, PCBP2, ACKR4, EFNB1, APAF1, PDGFB, LYN, PHGDH, MMEL1, HLA-DRB5, PTK2B, AFDN, NLGN1, EGR2, LCP2, LOX, ADAM11, RAB27A, P2RX4, ENG, TIMD4,
PCDH10, HTR2A, ATP1A2, ATG13, CLEC4A, SOCS2, GCNT7, OMG, MAP1LC3B, C1QB, CYP2D6, CFLAR, RETREG1, ANXA1, ABCB1, NOS3, FLT3, CEL, CD226, NCR2, DAXX, TUBB3, TGM2, CDH17, LRBA,
CDKL5, PCNA, GABRA1, CD7, SLC12A5, KDR, TNFRSF21, XCR1, RABIF, CLDN3, TRIM32, GJB6, IL17C, KRT76, MPPE1, RB1CC1, MAP3K5, TNFSF9, BCL10, MYH9, PPIB, NEK7, FOXO3, CWC15, EBLN1,
SDF4, VSNL1, AICDA, RC3H1, NLGN2, HERC5, HEPACAM, TMBIM4, TJP3, DUSP1, APOB, RPL11, SLC17A6, CHIA, ALK, MASP2, VTN, FFAR2, P2RY13, OSM, IL18R1, CFL1, ANGPT1, IDE, CSTF2,
TRAF5, XCL1, RO60, C1QBP, NLRP6, ZUP1, SIGMAR1, LY6E, IL19, G3BP2, NOG, CYLD, MAP1S, CTSG, SERPINA5, DISC1, KEAP1, S1PR4, SMAD2, ABCG2, PAX6, GBP5, CCL23, ATF3, TNFSF11,
VPS4A, S1PR2, PENK, HCAR2, TNFSF15, GTF2H2, SLC6A4, TGFB3, DNM1L, HDAC2, SMAD3, RNF135, VIM, GCDH, TIA1, RP9, UVRAG, NPC1, SERPINA3, CST7, RBP3, HDAC6, MMP1, CD207, BTN3A2,
CLTC, HLA-DPB1, GBF1, ATP1A3, CD300C, TGFBR2, PPARA, IRS1, ANGPT2, OR3A3, NFAT5, GABRG2, MARCO, CASP7, LYST, EIF4A2, WARS1, YWHAE, FOXJ1, CNR2, CFL2, H2AC20, LGALS4, H2AC18, PNP,
EIF4A1, DAG1, PLAU, SLC7A5, PTGS1, PLCG1, CCL24, IL13RA1, F2R, SLC12A2, PPP1R15A, PIK3R4, MRPS7, NFATC1, MSR1, TTC4, NFATC2, IMPDH2, NFKBIZ, FOXO1, CXCL3, TNFRSF12A, NOVA1, BIRC5, GTF2H1,
IL37, IL18BP, PPBP, GATA2, NCR3, SLC11A1, RPSA, RELN, DNAJB1, CIDEB, CAMK2A, DNAJC14, CLTCL1, MFSD6, SESTD1, L1CAM, NTF4, NLRC3, MMP7, CLEC9A, SNAP29, ITGA2B, CD244, MAPK12, TMC6,
ATL1, HSPA1B, RPS6KB1, DHX9, CCND1, SLC19A3, CCR10, IL33R, PLCG2, MANEA, GJC2, POLR3F, HMGCR, IL24, DOCK2, RPLP2, ALPI, ABCA1, SGK1, BCAN, HSPB3, TRIM22, HLA-DPA1, ATG101, MST1R,
RUBCN, SAA1, KCNT1, RNF11, XRCC5, GAL, RUNX1, PROCR, NKRF, BRSK2, KCNC1, C1QC, ITGB3, TNFRSF10B, AMBP, IL1RAP, NRG1, MAP2K1, PARP9, BTN3A1, GJD2, MAPK11, C5, IL6ST, ADRB2,
GBP7, GCG, ALDH1L1, LMOD1, VEZF1, RRAD, PIWIL4, DDX21, MCL1, NQO1, TACR1, TAPBP, PMCH, CA5A, KAT2B, PDLIM7, PTH, VDAC1, CORO1A, DRD3, ERMAP, DIABLO, TNFSF18, EPS15, MICB,
NAAA, PIWIL1, SHFL, CYP2C9, BTN3A3, ID2, MGLL, DGCR8, TIMP2, PKM, FGL2, RIPK2, SDHC, POLR2A, PPIL2, CPT2, FGF1, PNMA3, RTN4, BPIFB3, BLNK, ALOX5, GSDME, HLA-DQA2, BIRC2,
APCS, SLC6A1, SLAMF6, IL15RA, VCL, ALPP, GPI, GJB1, NFIL3, JAM2, MGMT, LYVE1, CST3, STX17, SYT1, PTGER4, PLEK, VIP, ITGA1, CAMLG, COL18A1, PDIA3, CDKN2A, EPHA2, KCNN4,
RETNLB, NBR1, KCNN3, HNRNPK, HLA-DRA, NR0B2, TRIM6, TRIM6-TRIM34, CDK9, CFP, BTNL3, PARP12, PICALM, IL18RAP, INSR, NR4A2, IKZF1, DEFB4A, MAPK13, CD3D, PLAUR, FOXG1, KREMEN1, CACNA1C, KPNA1,
GAP43, TEK, BTNL8, MAP3K7, GSDMA, CCL15, SHANK3, CASP2, THPO, FPR2, APOL1, BTN2A2, USH2A, FLT1, OR6Q1, LILRB4, PEPD, CYP2C19, GPR34, AARS1, NLGN4X, CASP10, SERPINA1, KCNQ3, KLF4,
OR10J1, ELAVL2, PGK1, CLDN11, IL21, NOTCH3, ABL1, SEMA3A, GSN, SAA2, CD58, FCN1, SRSF1, FAM3B, AZI2, CHRNA4, NRL, CCL26, PTGDS, STUB1, SCRIB, JMJD6, NF1, CASP4, ATF6B,
BEAN1, GNAO1, TUBB, PTX3, NCF2, WIPI2, GRB2, TNFAIP6, MEF2C, PLEK2, HMBS, ILF3, PI3, MSN, BTN2A1, GNAQ, ARF6, C6orf47, MOBP, DLG3, SUMO1, APOBEC3A, TOMM70, HNRNPC, CAV2,
SLC5A5, ATG10, LRTOMT, SPHK1, YY1, XDH, PELI3, MDK, CREBBP, BTNL9, DBH, MPLKIP, ALPG, PDPN, CYBA, NUP62, SSB, PPIF, HCRTR2, NUP98, PPARGC1A, EBI3, DNASE1, SLC6A19, AAK1,
E2F1, NTN1, RYR1, CLEC4E, RASA1, RBCK1, BTN1A1, CSDE1, C8A, CYP1A2, AREG, KAT2A, SDCBP, WIPI1, OR5M8, SMURF1, TIPARP, CFB, ODC1, ZFP36, RNF5, KLB, TRIM46, TUB, HTR2C,
KIF1A, CSTB, G6PD
